Organism: Xenopus tropicalis
Source: Gene Ontology annotations
Aspect: molecular function
Evidence codes: IBA biological aspect of ancestor

Genes annotated directly (1):
- gja5 (gap junction protein alpha 5): enables, IBA

GO term: gap junction channel activity involved in atrial cardiac muscle cell-AV node cell electrical coupling
A wide pore channel activity that enables a direct cytoplasmic connection from an atrial cardiomyocyte to an AV node cell. The gap junction passes electrical signals between the cells contributing to cardiac conduction.
Identifier: GO:0086076
Synonyms: gap junction channel activity involved in atrial cardiomyocyte-atrioventricular node cell electrical coupling
Parent terms: is a gap junction channel activity involved in cardiac conduction electrical coupling
